Transcription factor: Gsc (goosecoid homeobox)
Species: Mus musculus
Database: TFLink, small-scale evidence

Targets (3):
- Gsc2 (goosecoid homebox 2): inferred by curator [TRRUST]; PMID 9441739, 29087512
- Mixl1 (Mix paired-like homeobox): inferred by curator [TRRUST]; PMID 18336814, 17568773, 29087512
- Foxh1 (forkhead box H1): inferred by curator [TRRUST]; PMID 18336814, 29087512
